Organism: Rattus norvegicus
Source: Rat Genome Database Pathway Ontology annotations
Evidence codes: ISO sequence orthology

Genes annotated directly: ISO from SMPDB (14):
- Acaa2 (acetyl-CoA acyltransferase 2)
- Acadl (acyl-CoA dehydrogenase, long chain)
- Acadm (acyl-CoA dehydrogenase medium chain)
- Acads (acyl-CoA dehydrogenase short chain)
- Acadsb (acyl-CoA dehydrogenase, short/branched chain)
- Acadvl (acyl-CoA dehydrogenase, very long chain)
- Acat1 (acetyl-CoA acetyltransferase 1)
- Acsl1 (acyl-CoA synthetase long-chain family member 1)
- Cpt1a
- Cpt2
- Echs1 (enoyl-CoA hydratase, short chain 1)
- Gcdh (glutaryl-CoA dehydrogenase)
- Hadha (hydroxyacyl-CoA dehydrogenase trifunctional multienzyme complex subunit alpha)
- Hadhb (hydroxyacyl-CoA dehydrogenase trifunctional multienzyme complex subunit beta)

Pathway: carnitine palmitoyltransferase I deficiency pathway
An autosomal recessive disorder resulting from alterations in long chain fatty acid oxidation due to defects in the carnitine palmitoyltransferase 1A (CPT1A) enzyme.
Identifier: PW:0002574
Synonyms: carnitine palmitoyl transferase deficiency type I pathway
Parent terms: is a inborn error of lipid metabolism pathway; is a hypoglycemia pathway
